# primary autosomal recessive microcephaly 7

Organism: Xenopus laevis
Source: Alliance of Genome Resources disease annotations
Evidence codes: IEA electronic annotation

A primary autosomal recessive microcephaly that has material basis in homozygous or compound heterozygous mutation in the STIL gene on chromosome 1p33.

Associated genes (1):
- stil.L (STIL, centriolar assembly protein L homeolog): implicated via orthology, IEA based on STIL (Hsa)

Identifier: DOID:0070278
Synonyms: MCPH7; STIL-related condition
Parent terms: is a autosomal recessive primary microcephaly
